# autosomal dominant Wolfram syndrome

Organism: Homo sapiens
Source: Alliance of Genome Resources disease annotations
Evidence codes: IAGP association of genotype and phenotype

A Wolfram syndrome that is characterized by congenital progressive hearing impairment, diabetes mellitus, and optic atrophy and that has material basis in autosomal dominant inheritance of a heterozygous mutation in the WFS1 gene on chromosome 4p16.

Associated genes (1):
- WFS1 (wolframin ER transmembrane glycoprotein): implicated, IAGP

Identifier: DOID:0080584
Synonyms: progressive hearing loss with optic atrophy and/or impaired glucose regulation; WFSL; Wolfram-like disorder; WOLFRAM-LIKE SYNDROME; Wolfram-like syndrome, autosomal dominant
Parent terms: is a autosomal dominant disease; is a Wolfram syndrome
